# PVALB+ COL15A1+ Layer 1-6 GABAergic Neuron CL0000617

Organism: Homo sapiens
Source: Enrichr library Azimuth Cell Types 2021
Set type: marker genes of a cell type
Resource: https://azimuth.hubmapconsortium.org/

Genes (10):
- ADAMTS5 (ADAM metallopeptidase with thrombospondin type 1 motif 5)
- CNTNAP4 (contactin associated protein family member 4)
- COL15A1 (collagen type XV alpha 1 chain)
- FSTL5 (follistatin like 5)
- GULP1 (GULP PTB domain containing engulfment adaptor 1)
- HTR1F (5-hydroxytryptamine receptor 1F)
- NPNT (nephronectin)
- PTHLH (parathyroid hormone like hormone)
- PVALB (parvalbumin)
- TAFA4 (TAFA chemokine like family member 4)
